Organism: Homo sapiens
Source: Probes & Drugs

Targets (27):
- CNR1 (cannabinoid receptor 1): biochemical pActivity 5.94
- CYP1A2 (cytochrome P450 family 1 subfamily A member 2): biochemical pActivity 5.2
- CYP2C19 (cytochrome P450 family 2 subfamily C member 19): biochemical pActivity 4.5
- CYP3A4 (cytochrome P450 family 3 subfamily A member 4): biochemical pActivity 4.3
- FAAH (fatty acid amide hydrolase): biochemical pActivity 4.17
- GABRA1 (gamma-aminobutyric acid type A receptor subunit alpha1): cellular pActivity 4.82
- GABRA2 (gamma-aminobutyric acid type A receptor subunit alpha2): cellular pActivity 4.82
- GABRA3 (gamma-aminobutyric acid type A receptor subunit alpha3): cellular pActivity 4.82
- GABRA4 (gamma-aminobutyric acid type A receptor subunit alpha4): cellular pActivity 4.82
- GABRA5 (gamma-aminobutyric acid type A receptor subunit alpha5): cellular pActivity 4.82
- GABRA6 (gamma-aminobutyric acid type A receptor subunit alpha6): cellular pActivity 4.82
- GABRB1 (gamma-aminobutyric acid type A receptor subunit beta1): cellular pActivity 4.82
- GABRB2 (gamma-aminobutyric acid type A receptor subunit beta2): cellular pActivity 4.82
- GABRB3 (gamma-aminobutyric acid type A receptor subunit beta3): cellular pActivity 4.82
- GABRD (gamma-aminobutyric acid type A receptor subunit delta): cellular pActivity 4.82
- GABRE (gamma-aminobutyric acid type A receptor subunit epsilon): cellular pActivity 4.82
- GABRG1 (gamma-aminobutyric acid type A receptor subunit gamma1): cellular pActivity 4.82
- GABRG2 (gamma-aminobutyric acid type A receptor subunit gamma2): cellular pActivity 4.82
- GABRG3 (gamma-aminobutyric acid type A receptor subunit gamma3): cellular pActivity 4.82
- GABRP (gamma-aminobutyric acid type A receptor subunit pi): cellular pActivity 4.82
- GABRQ (gamma-aminobutyric acid type A receptor subunit theta): cellular pActivity 4.82
- HTR7 (5-hydroxytryptamine receptor 7): allosteric modulator; biochemical pActivity 8.6
- KMT2A (lysine methyltransferase 2A): biochemical pActivity 4.35
- MEN1 (menin 1): biochemical pActivity 4.35
- SOAT1 (sterol O-acyltransferase 1): biochemical pActivity 4.14
- TP53 (tumor protein p53): biochemical pActivity 4.5
- TRPV2 (transient receptor potential cation channel subfamily V member 2): cellular pActivity 5.68

Compound: OLEAMIDE
